abdominal anterior ventral multidendritic neuron vdaa
Drosophila melanogaster, Alliance of Genome Resources curated wild-type expression

Larval class IV multidendritic neuron with its soma located relatively anteriorly in the dorsal (v') part of a ventral sensory cluster of an abdominal segment (Grueber et al., 2002; Orgogozo and Grueber, 2005). Its dendrites cover a lateral region of the body wall of its segment and do not overlap with the dendrites of the dorsal (ddaC) or ventral (vdaB) neurons (Grueber et al., 2002). It develops from a common precursor with the abdominal v'esB neuron (Brewster and Bodmer, 1995; Veling et al., 2019). Its axon terminals are initially found in the ventral nociceptive neuropil, alongside vdaB (Li et al., 2019). In the early second instar, these terminals separate, leaving vdaa in an intermediate position between ddaC and vdaB (Li et al., 2019). It is remodeled into the adult vdaa neuron during metamorphosis (Shimono et al., 2009).

Identifier: FBbt:00002517
Synonyms: larval C4da M neuron; larval class IV dendritic arborization middle neuron; v'ada; vmd4a
Parent terms: is a larval abdominal ventral cluster group multidendritic neuron; is a larval multidendritic class IV neuron

Genes expressed here (10):
- ct (cut): (embryonic stage 16, immunohistochemistry) PMID:12654247
- elav (embryonic lethal abnormal vision): (adult stage, in situ reporter) PMID:19799768
- kn (knot): (embryonic stage 15, immunohistochemistry) PMID:18234173; (embryonic stage 16, immunohistochemistry) PMID:18093520; 2 more
- ppk (pickpocket): (adult stage, in situ reporter) PMID:19799768; (third instar larval stage, in situ reporter) PMID:21338947; 2 more
- Rh6 (Rhodopsin 6): (third instar larval stage, in situ reporter) PMID:27705783
- RluA-1 (RluA pseudouridine synthase 1): (adult stage, in situ reporter) PMID:19799768
- SK (small conductance calcium-activated potassium channel): (third instar larval stage, in situ reporter) PMID:30231996
- smid (smallminded): (adult stage, in situ reporter) PMID:19799768
- Trim9 (Tripartite motif containing 9): (third instar larval stage, in situ reporter) PMID:21338947
- TrpA1 (Transient receptor potential cation channel A1): (third instar larval stage, in situ reporter) PMID:27705783
